Organism: Xenopus laevis
Source: Alliance of Genome Resources disease annotations
Evidence codes: IEA electronic annotation

Associated genes (11):
- ccl5.L (chemokine (C-C motif) ligand 5 L homeolog): marker via orthology, IEA based on CCL5 (Hsa)
- ccl5.S (chemokine (C-C motif) ligand 5 S homeolog): marker via orthology, IEA based on CCL5 (Hsa)
- cd40lg.L: implicated via orthology, IEA based on CD40LG (Hsa)
- cd40lg.S: implicated via orthology, IEA based on CD40LG (Hsa)
- crp.2.L (C-reactive protein, pentraxin-related, gene 2 L homeolog): implicated via orthology, IEA based on CRP (Hsa)
- crp.2.S (C-reactive protein, pentraxin-related, gene 2 S homeolog): implicated via orthology, IEA based on CRP (Hsa)
- crp.4.L (C-reactive protein, pentraxin-related, gene 4 L homeolog): implicated via orthology, IEA based on CRP (Hsa)
- crp.L (C-reactive protein, pentraxin-related L homeolog): implicated via orthology, IEA based on CRP (Hsa)
- plat.L (plasminogen activator, tissue L homeolog): implicated via orthology, IEA based on PLAT (Hsa)
- proc.L (protein C, inactivator of coagulation factors Va and VIIIa L homeolog): implicated via orthology, IEA based on PROC (Hsa)
- proc.S (protein C, inactivator of coagulation factors Va and VIIIa S homeolog): implicated via orthology, IEA based on PROC (Hsa)

Disease: antiphospholipid syndrome
An autoimmune disease that is characterized by recurrent venous or arterial thrombosis and/or fetal losses associated with characteristic elevated levels of antibodies directed against membrane anionic phospholipids (anticardiolipin).
Identifier: DOID:2988
Synonyms: Anti Phospholipid Antibody Syndrome; Antiphospholipid Antibody Syndrome; antiphospholipid antibody syndromes; anti phospholipid syndrome; APS; Hughes syndrome
Parent terms: is a autoimmune disease of cardiovascular system; is a syndrome
